AC124944.2
Homo sapiens, miEAA, NPInter mature

microRNAs (15):
- hsa-miR-130a-3p
- hsa-miR-130b-3p
- hsa-miR-134-5p
- hsa-miR-135b-5p
- hsa-miR-152-3p
- hsa-miR-193b-3p
- hsa-miR-301a-3p
- hsa-miR-301b-3p
- hsa-miR-3118
- hsa-miR-34c-5p
- hsa-miR-3666
- hsa-miR-4295
- hsa-miR-449a
- hsa-miR-449b-3p
- hsa-miR-454-3p
